# PMC2698645__F1

Organism: Homo sapiens
Source: Harmonizome dataset PFOCR Pathway Figure Associations 2024
Set type: pathway
Association: protein-pathway associations extracted from figures in published literature
Measurement: association by literature curation

Simplified schematic representation of the mammalian target of rapamycin complex 1 (mTORC1) signaling pathway driven by muscle contraction, insulin, essential amino acids (leucine), and/or energy (Pathway Figure Optical Character Recognition, )

Genes (8):
EEF2, EEF2K, MAP4K3, PAM, RHEB, RPS6, TSC1, TSC2

Study: PMC2698645
Link: https://pfocr.wikipathways.org/figures/PMC2698645__F1.html
